Organism: Homo sapiens
Source: Enrichr library ProteomicsDB 2020
Set type: proteins with high abundance in a cell line or tissue by mass spectrometry
Resource: https://www.proteomicsdb.org/

Genes (251):
SDCBP2, DUSP12, POP7, DOHH, TTC21B, ALDH3A2, KHDRBS3, LEPROTL1, MSI2, UCHL3, ERG28, MGST2, UGT1A6, PHF12, IGFBP4, ALDH3A1, DSP, MPHOSPH8, TNS4, GTF2IRD1, RAB20, THEM4, ALDH1A1, MED21, NUP205,
STYXL2, POLI, LATS1, SLC12A7, CTSD, FIRRM, BCCIP, ARL4C, AKR1C3, GPA33, CLK2, TRERF1, LMO7, ARHGEF10L, CTNNA2, PRDM10, SDC1, DIABLO, SREBF2, BCL2L15, MIPEP, SLC7A5, SORBS1, KDM6A, GMDS,
BSPRY, KRT10, FCER1G, ALG5, SNX14, ALKBH3, TECR, MUC13, SDHAF2, TTLL12, LYST, RAD51, RPL38, PNMA2, NAF1, CYP27A1, ENTPD5, ITGA6, POLE2, YBX2, MGST3, DNAJC3, KAT2A, CTSB, PTCD1,
RUNX1, TST, PKP1, KLK6, AKR1C2, KRT6B, TBX3, BRMS1, CLDN7, MPST, ACSL5, CDC42EP4, RMDN2, MBOAT2, B4GALT4, RAB11A, USP40, SFR1, FAAP100, GPR180, YWHAQ, SYNJ2BP, HSD17B11, MIS12, PRR15L,
GABARAP, ESD, KPNA4, HNF4A, C14orf119, MLX, SACK1F, PLXNA2, BARD1, TMEM41B, ANKRD10, SIK2, CBFA2T2, ZBTB2, TTC17, TPPP3, BCOR, CSNK1G1, KRAS, ANO1, LRRC58, CSNK2A1, USH1C, HMGB1, OSBPL5,
DDX49, EPC1, MST1R, NSA2, MYO5B, ESRP1, PHF21A, STARD13, IGF2, EVI5, GPRC5A, CASZ1, FOXP4, FRK, CASK, TNRC18, FLG2, RNASEL, GCLC, ADAT1, CDC42BPA, LGALS3BP, ITPA, FMN1, PLEK2,
HAT1, FBXL6, GLO1, PHLDA1, HBS1L, MACC1, ALYREF, EPHB2, NDFIP2, ANKS4B, GLB1L2, ARHGAP39, FKBP1A, ARHGEF35, XPA, FBXO11, BAIAP2, ITGB4, SACK1B, CALML3, AHDC1, NAV2, CAPN5, TMEM161B, S100P,
CLEC3B, MYO1A, MACF1, JAG1, DIAPH3, GDPGP1, COG3, TPCN1, EPB41L1, HGD, WDR45B, REST, DOCK9, GZF1, LARP6, GPAM, RPS20, DCD, COG2, LRRC1, AKR1D1, SLC12A2, NDUFA13, HSPH1, SLC1A5,
ATP5PF, JPH1, SENP6, HKDC1, GPX2, ACP3, RGL2, PANK3, SULT1A3, HSPA12A, PLS1, TNFRSF10A, SH3BGRL2, ACAD9, CNBP, ATP6V1B2, TNRC6C, COX6A1, ITGB8, HNRNPF, MBNL2, DNAJC25, ABHD4, YY1AP1, NDEL1,
EMC9, COX7A2, RPP21, MUC1, LSM14A, LMTK2, NDRG2, ACO1, LPCAT1, HDAC4, UQCRFS1, TPT1, NANP, RDH10, RPL32, ANKRD22, CYB5A, NME1, TGM3, AKR1B10, TM9SF2, RPL30, RBBP7, KRT2, HOMER1,
ITPKA

Gene set: Colon Colo-205 BTO:0000179 0h P003890-1
